# Myopia, Degenerative

Organism: Homo sapiens
Source: Enrichr library DisGeNET
Set type: genes associated with a disease
Resource: https://www.disgenet.org

Genes (22):
LINC01991, ASPA, FLI1, ZEB2, BMP6, SAMD5, DENND1A, MIR100HG, PML, CLSTN2, SRPK2, VIPR2, TACC2, SNTB1, PTPRN2, SPTBN1, ZNF536, MIPEP, DHX15, ZNF644, SPATA22, PTPRD
